microRNA: hsa-miR-520d-3p
Species: Homo sapiens
Database: DIANA-TarBase v9

Targets supported by HITS-CLIP (31):
- TM9SF2 (transmembrane 9 superfamily member 2)
- NCAPH (non-SMC condensin I complex subunit H)
- UBQLN1 (ubiquilin 1)
- ABCG1 (ATP binding cassette subfamily G member 1)
- ATL3 (atlastin GTPase 3)
- SIK1 (salt inducible kinase 1)
- SIK3 (SIK family kinase 3)
- ANLN (anillin, actin binding protein)
- TES (testin LIM domain protein)
- PHC3 (polyhomeotic homolog 3)
- NIPBL (NIPBL cohesin loading factor)
- RAB3GAP2 (RAB3 GTPase activating non-catalytic protein subunit 2)
- POMK (protein O-mannose kinase)
- TCERG1 (transcription elongation regulator 1)
- ZNF335 (zinc finger protein 335)
- NKTR (natural killer cell triggering receptor)
- SMARCC1 (SWI/SNF related BAF chromatin remodeling complex subunit C1)
- LARP4B (La ribonucleoprotein 4B)
- PFKP (phosphofructokinase, platelet)
- LATS2 (large tumor suppressor kinase 2)
- GNPDA1 (glucosamine-6-phosphate deaminase 1)
- TMF1 (TATA element modulatory factor 1)
- MMS22L (MMS22 like, DNA repair protein)
- GNAI2 (G protein subunit alpha i2)
- SNX17 (sorting nexin 17)
- PIEZO2 (piezo type mechanosensitive ion channel component 2)
- NGLY1 (N-glycanase 1)
- CLTC (clathrin heavy chain)
- USP42 (ubiquitin specific peptidase 42)
- NCKAP1 (NCK associated protein 1)
- CAND1 (cullin associated and neddylation dissociated 1)

Targets supported by Luciferase Reporter Assay (1):
TET2

Targets supported by PAR-CLIP (73):
- ABCB1 (ATP binding cassette subfamily B member 1)
- ABL1 (ABL proto-oncogene 1, non-receptor tyrosine kinase)
- AEBP2 (AE binding protein 2)
- AEN (apoptosis enhancing nuclease)
- ANKRD13C (ankyrin repeat domain 13C)
- ARL6IP6 (ARF like GTPase 6 interacting protein 6)
- ATRX (ATRX chromatin remodeler)
- B4GALT6 (beta-1,4-galactosyltransferase 6)
- BRMS1L (BRMS1 like transcriptional repressor)
- CACNG5 (calcium voltage-gated channel auxiliary subunit gamma 5)
- CAMSAP1 (calmodulin regulated spectrin associated protein 1)
- CBX5 (chromobox 5)
- CCDC6 (coiled-coil domain containing 6)
- CCN1 (cellular communication network factor 1)
- CCNT2 (cyclin T2)
- CDKN1A (cyclin dependent kinase inhibitor 1A)
- CENPQ (centromere protein Q)
- CKAP5 (cytoskeleton associated protein 5)
- CLPTM1 (CLPTM1 regulator of GABA type A receptor forward trafficking)
- CLUH (CLUH binding protein of NUMT mRNA)
- CTNND1 (catenin delta 1)
- DICER1 (dicer 1, ribonuclease III)
- EDRF1 (erythroid differentiation regulatory factor 1)
- EIF4G2 (eukaryotic translation initiation factor 4 gamma 2)
- EP300 (EP300 lysine acetyltransferase)
- ERBIN (erbb2 interacting protein)
- FBXL3 (F-box and leucine rich repeat protein 3)
- FBXO33 (F-box protein 33)
- FNDC3A (fibronectin type III domain containing 3A)
- G3BP1 (G3BP stress granule assembly factor 1)
- GIGYF1 (GRB10 interacting GYF protein 1)
- H4C1 (H4 clustered histone 1)
- HES1 (hes family bHLH transcription factor 1)
- HSPA8 (heat shock protein family A (Hsp70) member 8)
- KIF5B (kinesin family member 5B)
- KMT2A (lysine methyltransferase 2A)
- LIN28A (lin-28 RNA binding posttranscriptional regulator A)
- MAP3K2 (mitogen-activated protein kinase kinase kinase 2)
- MAP3K3 (mitogen-activated protein kinase kinase kinase 3)
- MBNL2 (muscleblind like splicing regulator 2)
- MINPP1 (multiple inositol-polyphosphate phosphatase 1)
- MIS12 (MIS12 kinetochore complex component)
- MTMR3 (myotubularin related protein 3)
- MYO10 (myosin X)
- NCOA7 (nuclear receptor coactivator 7)
- PANX1 (pannexin 1)
- PLS3 (plastin 3)
- PPP4R3B (protein phosphatase 4 regulatory subunit 3B)
- PRC1 (protein regulator of cytokinesis 1)
- PRKAA1 (protein kinase AMP-activated catalytic subunit alpha 1)
- PRPF8 (pre-mRNA processing factor 8)
- PTPN14 (protein tyrosine phosphatase non-receptor type 14)
- RBFOX2 (RNA binding fox-1 homolog 2)
- RBM23 (RNA binding motif protein 23)
- RNF217 (ring finger protein 217)
- RSBN1L (round spermatid basic protein 1 like)
- SESN3 (sestrin 3)
- SLC67A2 (solute carrier family 67 member 2)
- SNX9 (sorting nexin 9)
- SSBP3 (single stranded DNA binding protein 3)
- SUB1 (SUB1 regulator of transcription)
- TBC1D20 (TBC1 domain family member 20)
- TM9SF3 (transmembrane 9 superfamily member 3)
- TP53INP1 (tumor protein p53 inducible nuclear protein 1)
- TPR (translocated promoter region, nuclear basket protein)
- UTP4 (UTP4 small subunit processome component)
- VGLL4 (vestigial like family member 4)
- VPS72 (vacuolar protein sorting 72 homolog)
- WWTR1 (WW domain containing transcription regulator 1)
- YIPF5 (Yip1 domain family member 5)
- ZBTB10 (zinc finger and BTB domain containing 10)
- ZKSCAN1 (zinc finger with KRAB and SCAN domains 1)
- ZNF850 (zinc finger protein 850)
